# Schnyder corneal dystrophy

Organism: Mus musculus
Source: Rat Genome Database disease ontology annotations
Evidence codes: IAGP association of genotype and phenotype; ISO sequence orthology

A stromal dystrophy that is characterized by abnormal deposition of cholesterol and phospholipids in the cornea and that has material basis in heterozygous mutation in the UBAID1 gene on chromosome 1p36.

Genes annotated directly (1):
- Ubiad1 (UbiA prenyltransferase domain containing 1): IAGP from MouseDO; ISO from CTD; ISO from OMIM; 1 more

Identifier: DOID:0060456
Synonyms: corneal dystrophy crystalline of Schnyder; crystalline stromal dystrophy; hereditary crystalline stromal dystrophy of Schnyder; SCCD; Schnyder crystalline corneal dystrophy
Parent terms: is a autosomal dominant disease; is a stromal dystrophy
